GO term: 2-oxoadipate dehydrogenase activity
Species: Mus musculus
Database: Gene Ontology annotations
Description: Catalysis of the reaction: 2-oxoadipate + H+ + N(6)-[(R)-lipoyl]-L-lysyl-[dihydrolipoyllysine-residue succinyltransferase] = CO2 + N(6)-[(R)-S(8)-glutaryldihydrolipoyl]-L-lysyl-[dihydrolipoyllysine-residue succinyltransferase].
Identifier: GO:0160166
Parent terms: is a oxidoreductase activity, acting on the aldehyde or oxo group of donors, disulfide as acceptor
Aspect: molecular function
Evidence codes: IEA electronic annotation; ISO sequence orthology

Genes annotated directly (1):
- Dhtkd1 (dehydrogenase E1 and transketolase domain containing 1): enables, IEA; ISO
